AZIN2
Homo sapiens, miEAA, miRTarBase mature

microRNAs (2):
- hsa-miR-151a-3p
- hsa-miR-30d-5p
